Organism: Homo sapiens
Source: Enrichr library Rummagene transcription factors
Set type: gene sets mined from supplementary tables of open-access papers
Resource: https://rummagene.com/

Genes (107):
- KEL (Kell metallo-endopeptidase (Kell blood group))
- CAP1 (cyclase associated actin cytoskeleton regulatory protein 1)
- ARPP19 (cAMP regulated phosphoprotein 19)
- TNFRSF10D (TNF receptor superfamily member 10d)
- SHARPIN (SHANK associated RH domain interactor)
- PCGF5 (polycomb group ring finger 5)
- PTGES3 (prostaglandin E synthase 3)
- JMJD8 (jumonji domain containing 8)
- MLH3 (mutL homolog 3)
- RBM26 (RNA binding motif protein 26)
- FIS1 (fission, mitochondrial 1)
- WDR19 (WD repeat domain 19)
- EXOC7 (exocyst complex component 7)
- KYAT3 (kynurenine aminotransferase 3)
- RBFOX2 (RNA binding fox-1 homolog 2)
- RBBP8 (RB binding protein 8, endonuclease)
- RPLP0P6 (ribosomal protein lateral stalk subunit P0 pseudogene 6)
- TNFRSF10A (TNF receptor superfamily member 10a)
- IFTAP (intraflagellar transport associated protein)
- E2F5 (E2F transcription factor 5)
- RBM12B (RNA binding motif protein 12B)
- ALG9 (ALG9 alpha-1,2-mannosyltransferase)
- TNFRSF10B (TNF receptor superfamily member 10b)
- SMARCD1 (SWI/SNF related BAF chromatin remodeling complex subunit D1)
- MAPKAPK5 (MAPK activated protein kinase 5)
- KCNIP2 (potassium voltage-gated channel interacting protein 2)
- RFC2 (replication factor C subunit 2)
- DLG1 (discs large MAGUK scaffold protein 1)
- CRK (CRK proto-oncogene, adaptor protein)
- HNRNPH1 (heterogeneous nuclear ribonucleoprotein H1)
- TNFRSF10C (TNF receptor superfamily member 10c)
- PISD (phosphatidylserine decarboxylase)
- PBX3 (PBX homeobox 3)
- ANKRD11 (ankyrin repeat domain 11)
- UBN1 (ubinuclein 1)
- RECQL4 (RecQ like helicase 4)
- RPL10A (ribosomal protein L10a)
- TMEM128 (transmembrane protein 128)
- GALT (galactose-1-phosphate uridylyltransferase)
- MAEA (macrophage erythroblast attacher, E3 ubiquitin ligase)
- BARD1 (BRCA1 associated RING domain 1)
- UBR1 (ubiquitin protein ligase E3 component n-recognin 1)
- SCAI (suppressor of cancer cell invasion)
- XPNPEP1 (X-prolyl aminopeptidase 1)
- PLEKHA4 (pleckstrin homology domain containing A4)
- ACTR3B (actin related protein 3B)
- ATAD2B (ATPase family AAA domain containing 2B)
- CEP295 (centrosomal protein 295)
- RBBP4 (RB binding protein 4, chromatin remodeling factor)
- ANAPC16 (anaphase promoting complex subunit 16)
- SLC25A14 (solute carrier family 25 member 14)
- SLC25A17 (solute carrier family 25 member 17)
- ST7L (suppression of tumorigenicity 7 like)
- ZNF266 (zinc finger protein 266)
- JPT2 (Jupiter microtubule associated homolog 2)
- SRRT (serrate, RNA effector molecule)
- MYO9A (myosin IXA)
- PPIP5K2 (diphosphoinositol pentakisphosphate kinase 2)
- ARL16 (ARF like GTPase 16)
- ALDOA (aldolase, fructose-bisphosphate A)
- MPHOSPH9 (M-phase phosphoprotein 9)
- IKBKB (inhibitor of nuclear factor kappa B kinase subunit beta)
- TMEM260 (transmembrane protein 260)
- RAN (RAN, member RAS oncogene family)
- PPP6R3 (protein phosphatase 6 regulatory subunit 3)
- FAM222B (family with sequence similarity 222 member B)
- SDHAF2 (succinate dehydrogenase complex assembly factor 2)
- ACADVL (acyl-CoA dehydrogenase very long chain)
- UBE2L5 (ubiquitin conjugating enzyme E2 L5)
- RPAIN (RPA interacting protein)
- ANKRD28 (ankyrin repeat domain 28)
- NCOR2 (nuclear receptor corepressor 2)
- OTUD4 (OTU deubiquitinase 4)
- ADCY7 (adenylate cyclase 7)
- GIGYF2 (GRB10 interacting GYF protein 2)
- ADAMTS1 (ADAM metallopeptidase with thrombospondin type 1 motif 1)
- SLC35F6 (solute carrier family 35 member F6)
- MOCS2 (molybdenum cofactor synthesis 2)
- VPS53 (VPS53 subunit of GARP complex)
- RICTOR (RPTOR independent companion of MTOR complex 2)
- PTCD2 (pentatricopeptide repeat domain 2)
- PCM1 (pericentriolar material 1)
- RPS24 (ribosomal protein S24)
- SYCP2 (synaptonemal complex protein 2)
- ZNF562 (zinc finger protein 562)
- ZSWIM8 (zinc finger SWIM-type containing 8)
- LHX6 (LIM homeobox 6)
- TFPI (tissue factor pathway inhibitor)
- MUS81 (MUS81 structure-specific endonuclease subunit)
- GEMIN2 (gem nuclear organelle associated protein 2)
- SLC38A9 (solute carrier family 38 member 9)
- AFDN (afadin, adherens junction formation factor)
- RPLP0 (ribosomal protein lateral stalk subunit P0)
- GSK3B (glycogen synthase kinase 3 beta)
- BORA (BORA aurora kinase A activator)
- BIRC6 (baculoviral IAP repeat containing 6)
- UBE2L3 (ubiquitin conjugating enzyme E2 L3)
- TNNT1 (troponin T1, slow skeletal type)
- ST7 (suppression of tumorigenicity 7)
- RMDN1 (regulator of microtubule dynamics 1)
- ATM (ATM serine/threonine kinase)
- ZNF561 (zinc finger protein 561)
- TM2D3 (TM2 domain containing 3)
- LYRM1 (LYR motif containing 1)
- MAPK1 (mitogen-activated protein kinase 1)
- DPH7 (diphthamide biosynthesis 7)
- HACL1 (2-hydroxyacyl-CoA lyase 1)

Gene set: PMC9338531-13046 2022 2445 MOESM18 ESM.xlsx-AASE K562 KD-GeneID AR
Study: PMC9338531
